# positive regulation of neurogenesis

Organism: Homo sapiens
Source: Gene Ontology annotations
Aspect: biological process
Evidence codes: IBA biological aspect of ancestor; IDA direct assay; IEA electronic annotation; IGI genetic interaction; IMP mutant phenotype; ISS sequence or structural similarity

Any process that activates or increases the frequency, rate or extent of neurogenesis, the generation of cells within the nervous system.

Genes annotated directly (14):
- DRD2 (dopamine receptor D2): involved in, IEA
- HAP1 (huntingtin associated protein 1): involved in, IEA
- IFNG (interferon gamma): involved in, IGI with APP, MAPT, PSEN1 (occurs in hippocampal formation) PMID:19808651
- KHDC3L (KH domain containing 3 like, subcortical maternal complex member): involved in, ISS
- LIG4 (DNA ligase 4): involved in, ISS
- MME (membrane metalloendopeptidase): involved in, IGI with APP (occurs in dentate gyrus of hippocampal formation) PMID:24825898
- NUMB (NUMB endocytic adaptor protein): involved in, ISS; IBA; IEA
- NUMBL (NUMB like endocytic adaptor protein): involved in, ISS; IBA; IEA
- SERPINF1 (serpin family F member 1): involved in, IDA PMID:8226833; IEA
- SNW1 (SNW domain containing 1): involved in, ISS
- SPEN (spen family transcriptional repressor): involved in, IMP PMID:16287852
- TGM2 (transglutaminase 2): involved in, IDA PMID:30867594
- WNT2 (Wnt family member 2): involved in, IEA
- ZNF335 (zinc finger protein 335): involved in, IMP PMID:23178126; IBA; IEA

Genes annotated directly: involved in, ISS; IEA (10):
- RGS14 (regulator of G protein signaling 14)
- TRIM32 (tripartite motif containing 32)
- OPRM1 (opioid receptor mu 1)
- LRP2 (LDL receptor related protein 2)
- GPER1 (G protein-coupled estrogen receptor 1)
- NAP1L1 (nucleosome assembly protein 1 like 1)
- CX3CR1 (C-X3-C motif chemokine receptor 1)
- RASSF10 (Ras association domain family member 10)
- GPRASP3 (G protein-coupled receptor associated sorting protein family member 3)
- SOX11 (SRY-box transcription factor 11)

Further genes annotated to more specific terms (150):
- CLCN2 (chloride voltage-gated channel 2)
- NRP1 (neuropilin 1)
- DHX36 (DEAH-box helicase 36)
- PARP6 (poly(ADP-ribose) polymerase family member 6)
- EPHA4 (EPH receptor A4)
- ZNF365 (zinc finger protein 365)
- SOX10 (SRY-box transcription factor 10)
- MAPRE3 (microtubule associated protein RP/EB family member 3)
- LTA (lymphotoxin alpha)
- MAP3K13 (mitogen-activated protein kinase kinase kinase 13)
- BIN1 (bridging integrator 1)
- MYB (MYB proto-oncogene, transcription factor)
- MAPT (microtubule associated protein tau)
- LYN (LYN proto-oncogene, Src family tyrosine kinase)
- FBXW8 (F-box and WD repeat domain containing 8)
- HES1 (hes family bHLH transcription factor 1)
- MIR125B1 (microRNA 125b-1)
- PTPRD (protein tyrosine phosphatase receptor type D)
- SMARCD3 (SWI/SNF related BAF chromatin remodeling complex subunit D3)
- FZD3 (frizzled class receptor 3)
- SEMA4D (semaphorin 4D)
- DAG1 (dystroglycan 1)
- PTN (pleiotrophin)
- ISLR (immunoglobulin superfamily containing leucine rich repeat)
- GOLGA4 (golgin A4)
- VIM (vimentin)
- PTPRZ1 (protein tyrosine phosphatase receptor type Z1)
- FZD4 (frizzled class receptor 4)
- PAFAH1B1 (platelet activating factor acetylhydrolase 1b regulatory subunit 1)
- L1CAM (L1 cell adhesion molecule)
- BMPR2 (bone morphogenetic protein receptor type 2)
- PLXNB3 (plexin B3)
- SLC30A1 (solute carrier family 30 member 1)
- MEGF8 (multiple EGF like domains 8)
- PAK1 (p21 (RAC1) activated kinase 1)
- JUP (junction plakoglobin)
- FXR1 (FMR1 autosomal homolog 1)
- QKI (QKI, KH domain containing RNA binding)
- PLXND1 (plexin D1)
- SS18L1 (SS18L1 subunit of BAF chromatin remodeling complex)
- RUFY3 (RUN and FYVE domain containing 3)
- SLITRK1 (SLIT and NTRK like family member 1)
- METRN (meteorin, glial cell differentiation regulator)
- TSPO (translocator protein)
- MYRF (myelin regulatory factor)
- DCT (dopachrome tautomerase)
- GRM5 (glutamate metabotropic receptor 5)
- SLIT2 (slit guidance ligand 2)
- IL6 (interleukin 6)
- VEGFA (vascular endothelial growth factor A)
- SHOX2 (SHOX homeobox 2)
- ID2 (inhibitor of DNA binding 2)
- OBSL1 (obscurin like cytoskeletal adaptor 1)
- MDK (midkine)
- LRP8 (LDL receptor related protein 8)
- CXCL12 (C-X-C motif chemokine ligand 12)
- NTN1 (netrin 1)
- DICER1 (dicer 1, ribonuclease III)
- CAPRIN2 (caprin family member 2)
- SKIL (SKI like proto-oncogene)
- CX3CL1 (C-X3-C motif chemokine ligand 1)
- IL1RAPL1 (interleukin 1 receptor accessory protein like 1)
- GDI1 (GDP dissociation inhibitor 1)
- CAPRIN1 (cell cycle associated protein 1)
- AMIGO1 (adhesion molecule with Ig like domain 1)
- EPHB2 (EPH receptor B2)
- TRPV2 (transient receptor potential cation channel subfamily V member 2)
- SHTN1 (shootin 1)
- POU4F2 (POU class 4 homeobox 2)
- ROBO3 (roundabout guidance receptor 3)
- CHODL (chondrolectin)
- MAG (myelin associated glycoprotein)
- ANKRD27 (ankyrin repeat domain 27)
- NOTCH1 (notch receptor 1)
- ISLR2 (immunoglobulin superfamily containing leucine rich repeat 2)
- CDKL3 (cyclin dependent kinase like 3)
- FMR1 (fragile X messenger ribonucleoprotein 1)
- CXCR4 (C-X-C motif chemokine receptor 4)
- CDH2 (cadherin 2)
- ANAPC2 (anaphase promoting complex subunit 2)
- MIR222 (microRNA 222)
- TNF (tumor necrosis factor)
- ZNF488 (zinc finger protein 488)
- SOX8 (SRY-box transcription factor 8)
- BDNF (brain derived neurotrophic factor)
- EGR2 (early growth response 2)
- EFNA5 (ephrin A5)
- BAIAP2 (BAR/IMD domain containing adaptor protein 2)
- SEMA7A (semaphorin 7A (JohnMiltonHagen blood group))
- ROBO1 (roundabout guidance receptor 1)
- WDR62 (WD repeat domain 62)
- TGFB1 (transforming growth factor beta 1)
- CUX1 (cut like homeobox 1)
- RELN (reelin)
- ADCY10 (adenylate cyclase 10)
- CTNNB1 (catenin beta 1)
- KIT (KIT proto-oncogene, receptor tyrosine kinase)
- EEF2K (eukaryotic elongation factor 2 kinase)
- KDM1A (lysine demethylase 1A)
- TRPC5 (transient receptor potential cation channel subfamily C member 5)
- DSCAM (DS cell adhesion molecule)
- MIR142 (microRNA 142)
- SLC7A5 (solute carrier family 7 member 5)
- ROBO2 (roundabout guidance receptor 2)
- BMP2 (bone morphogenetic protein 2)
- NPTN (neuroplastin)
- GFAP (glial fibrillary acidic protein)
- PRKCH (protein kinase C eta)
- CLCF1 (cardiotrophin like cytokine factor 1)
- PRKCI (protein kinase C iota)
- NEURL1 (neuralized E3 ubiquitin protein ligase 1)
- E2F1 (E2F transcription factor 1)
- IL34 (interleukin 34)
- PPP1CC (protein phosphatase 1 catalytic subunit gamma)
- PLXNB2 (plexin B2)
- PRMT5 (protein arginine methyltransferase 5)
- NTRK2 (neurotrophic receptor tyrosine kinase 2)
- ADNP (activity dependent neuroprotector homeobox)
- MACF1 (microtubule actin crosslinking factor 1)
- CUL7 (cullin 7)
- MAP6 (microtubule associated protein 6)
- FXR2 (FMR1 autosomal homolog 2)
- SHANK3 (SH3 and multiple ankyrin repeat domains 3)
- DBN1 (drebrin 1)
- TENM4 (teneurin transmembrane protein 4)
- TNFRSF1B (TNF receptor superfamily member 1B)
- PLXNB1 (plexin B1)
- TWF2 (twinfilin actin binding protein 2)
- CDKL5 (cyclin dependent kinase like 5)
- DISC1 (DISC1 scaffold protein)
- PLAG1 (PLAG1 zinc finger)
- IL1B (interleukin 1 beta)
- PLXNC1 (plexin C1)
- MAP1B (microtubule associated protein 1B)
- SEMA5A (semaphorin 5A)
- MIR221 (microRNA 221)
- CUX2 (cut like homeobox 2)
- STAU2 (staufen double-stranded RNA binding protein 2)
- CAMK2B (calcium/calmodulin dependent protein kinase II beta)
- RAB21 (RAB21, member RAS oncogene family)
- ZFYVE27 (zinc finger FYVE-type containing 27)
- SMURF1 (SMAD specific E3 ubiquitin protein ligase 1)
- TTBK1 (tau tubulin kinase 1)
- TBC1D24 (TBC1 domain family member 24)
- NRDC (nardilysin convertase)
- SERPINE2 (serpin family E member 2)
- LIMK1 (LIM domain kinase 1)
- TRAK1 (trafficking kinesin protein 1)
- SPINT1 (serine peptidase inhibitor, Kunitz type 1)
- BCL11A (BCL11 transcription factor A)

Identifier: GO:0050769
Synonyms: up regulation of neurogenesis; up-regulation of neurogenesis; upregulation of neurogenesis
Parent terms: is a positive regulation of cell development; is a regulation of neurogenesis; is a positive regulation of nervous system development
Regulates: positively regulates neurogenesis
Child terms with annotated genes: positive regulation of neuroblast proliferation (13); positive regulation of gliogenesis (48); positive regulation of long-term neuronal synaptic plasticity (8); positive regulation of axonogenesis (60); positive regulation of dendrite morphogenesis (33)
